Term: nerve
Species: Homo sapiens
Database: TISSUES (Jensen lab), knowledge channel; confidence from 1 to 5
Description: Any of the filamentous bands of nervous tissue that connect parts of the nervous system with the other organs, conduct nervous impulses, and are made up of axons and dendrites together with protective and supportive structures.
Identifier: BTO:0000925
Parent terms: part of nervous system
Child terms with annotated genes: neuron (28); sciatic nerve (5)
Aspect: BrendaTissueOBO

Genes annotated directly: confidence 4, UniProtKB-RC (33):
DCTN4, RBM23, MCM8, SNTG2, DACH2, TRIM8, PARD3B, SH3TC2, MYH14, SBF2, NUMB, DZANK1, KLK3, SUFU, FCSK, SNTG1, CDS1, CHD1L, RIT2, SLC27A3, SAV1, TLR3, MID1, CNTF, NOL4L,
ZFP64, CACNA1A, ZNFX1, KCNE5, SMC3, XXYLT1, ATP2C1, WNK1
